Gene list: regulation of histone methylation (GO:0031060)
Species: Danio rerio
Database: FishEnrichr library GO Biological Process GeneRIF Predicted zscore
Set type: genes predicted for the term from their co-expression with genes already linked to it

Genes (100):
vangl2 apela arf5 aspm prps1a etv4 sae1 arf1 ddx39ab cdk9 rac1a cad selenoh fbl akap12b prmt6 esco2 foxh1 ttk ctnna1 sp5l gpc4 elavl1a ccnd1 nolc1
hdac1 rarab gdf3 utp25 sox19a ruvbl2 gna13b hcfc1a asb11 kri1 pcna smo dkc1 cdc25b cdt1 tdgf1 ncapd2 lbr id1 smad5 plrg1 sox11b hells chd7 sall4
pes1 uhrf1 her7 prim1 pou5f3 cenpw cnot8 ddx27 sox3 ctcf alcamb slc16a1b panx1a heatr1 slc43a1a tor1 unga nipblb vrtn eif4ebp3l ajuba snu13b ccne1 wdr18 ror2
snai1a dhfr cdk2 nusap1 smarca4a pip5k1aa cxcr4a racgap1 ssrp1a dtl brd2a mapk14a ybx1 gspt1l aurka ryk metap2b stm ncaph tbx16 dvl2 mych tp53 vox nucleolin
